autoimmune lymphoproliferative syndrome type 3
Danio rerio, Alliance of Genome Resources disease annotations

An autoimmune lymphoproliferative syndrome that has material basis in homozygous mutation in the PRKCD gene on chromosome 3p21.

Identifier: DOID:0110119
Synonyms: ALPS3; autoimmune lymphoproliferative syndrome type III; AUTOIMMUNE LYMPHOPROLIFERATIVE SYNDROME, TYPE III CAUSED BY MUTATION IN PRKCD; PRKCD-RELATED CONDITION
Parent terms: is a autosomal recessive disease; is a common variable immunodeficiency; is a autoimmune lymphoproliferative syndrome
Evidence codes: IEA electronic annotation

Associated genes (2):
- prkcda (protein kinase C, delta a): implicated via orthology, IEA based on PRKCD (Hsa)
- prkcdb (protein kinase C, delta b): implicated via orthology, IEA based on PRKCD (Hsa)
